Disease: Neonatal Systemic lupus erythematosus
Species: Homo sapiens
Database: DisGeNET, all sources
UMLS: C0409979
Class: Disease or Syndrome

Score 0.1 to 0.3 (1):
TRIM21

Score below 0.1, mostly text-mined (21):
RO60 SSB CALR SNRNP70 C4A C4B CAPG HLA-B HLA-DPB1 HLA-DQA1 HLA-DQB1 HTR4 IRF5 CD46 SPTAN1 TNF ST8SIA2 TSBP1 RAB11FIP5 PHGDH MANCR
